Organism: Homo sapiens
Source: Enrichr library Rummagene signatures
Set type: gene sets mined from supplementary tables of open-access papers
Resource: https://rummagene.com/

Labelled up (36):
TMEM59, TYROBP, FPR1, SDHAF3, PSENEN, BCL2A1, PLGRKT, OLAH, AIF1, GZMH, MS4A4E, UBE2L6, IFITM3, MILR1, IFITM1, MS4A6E, NDUFB3, NTSR1, BUD31, ATP6V0E1, YIPF1, GZMB, AQP9, NANS, MS4A6A,
NRG1, CASP4, GMFG, NOP10, HPGD, CASP5, LY96, LGALS1, NEDD8, MS4A4A, CMTM2

Set: PMC9473489-CTM2-12-e990-s010.xlsx-five UP DEGs list-Unnamed 7
Study: PMC9473489
